# response to nematicide (GO:0093002)

Organism: Caenorhabditis elegans
Source: WormEnrichr library GO Biological Process GeneRIF Predicted zscore
Set type: genes predicted for the term from their co-expression with genes already linked to it

Genes (200):
aat-5, abts-3, acs-17, aex-3, amt-3, arcp-1, arrd-17, atln-2, avr-14, avr-15, bam-2, bug-1, C14A4.12, C26D10.6, C29H12.6, cab-1, cah-6, camt-1, ccb-1, ccch-1, ccg-1, cdk-14, cdka-1, ceh-18, cest-26,
cka-2, ckr-2, clh-2, clip-1, clp-4, cmk-1, cpna-5, crim-1, cutl-26, daf-5, dgk-5, DH11.5, dlk-1, dmsr-1, dmsr-8, dop-5, dyc-1, dyn-1, egl-19, egl-2, egl-8, endu-1, exc-5, exc-7, exp-2,
F07H5.3, F07H5.4, F10E7.9, F20D6.8, F21C10.3, F21D12.3, F28E10.1, F31E3.2, F32B5.7, F43G6.8, F46G10.2, F54G2.1, fbxa-24, fmil-1, frm-8, gar-2, gbb-1, gbb-2, gfrl-1, glc-3, glr-5, gpa-7, gpcp-1, H10E21.5, hda-4,
hif-1, hlh-30, ida-1, ilcr-1, inpp-1, inx-1, jip-1, jnk-1, jph-1, jun-1, K02A6.3, K05F1.6, kcc-2, kcnl-1, kin-1, kin-2, kin-29, kin-36, klp-4, lec-3, lev-10, lgc-39, lim-9, lin-14, lin-18,
madd-4, marc-5, mdl-1, mef-2, mfsd-6, mpz-1, msa-1, nca-2, ncr-1, ncx-4, nep-11, nep-21, nep-26, nfki-1, nhr-1, nhr-3, nhr-88, nlg-1, nlp-14, nlp-99, npr-28, nrsn-1, nrx-1, nssp-70, olrn-1,
pde-1, pdfr-1, pef-1, pghm-1, pitp-1, plc-1, pll-1, ptl-1, ptp-1, qui-1, R05G6.10, rab-3, ras-1, rbf-1, rgs-6, rpy-1, saeg-1, sbt-1, seb-3, shk-1, shl-1, sipa-1, slo-1, slo-2, snt-1,
snt-4, sol-1, syd-1, T12A7.2, T13H5.1, T19D12.6, T23F2.2, T28D6.5, tag-180, tax-6, tbc-7, tmc-1, tom-1, tpa-1, tps-1, trk-1, twk-17, twk-43, unc-1, unc-10, unc-103, unc-104, unc-13, unc-14, unc-17,
unc-18, unc-2, unc-36, unc-41, unc-43, unc-49, unc-53, unc-58, unc-64, unc-7, unc-73, unc-77, unc-79, unc-80, unc-9, vhp-1, W05H12.1, Y34B4A.4, Y43E12A.2, Y43F8C.3, Y54G2A.11, Y55B1BL.1, Y9C2UA.1, ZC581.9, zfh-2
